Organism: Rattus norvegicus
Source: Alliance of Genome Resources disease annotations
Evidence codes: IEA electronic annotation

Associated genes (1):
- St3gal3 (ST3 beta-galactoside alpha-2,3-sialyltransferase 3): implicated via orthology, IEA based on ST3GAL3 (Hsa)

Disease: autosomal recessive intellectual developmental disorder 12
An autosomal recessive intellectual developmental disorder that has material basis in homozygous mutation in the ST3GAL3 gene on chromosome 1p34.
Identifier: DOID:0081180
Synonyms: intellectual disability, autosomal recessive 12; mental retardation, autosomal recessive 12; MRT12
Parent terms: is a autosomal recessive intellectual developmental disorder
